GOMF_CLATHRIN_CARGO_ADAPTOR_ACTIVITY
Mus musculus, MSigDB 2026.2.Mm, GO molecular function

clathrin-cargo adaptor activity

Exact source: GO:0035615

Members (23):
- Ap1m2 (adaptor protein complex AP-1, mu 2 subunit)
- Ap2m1 (adaptor-related protein complex 2, mu 1 subunit)
- Ap3m1 (adaptor-related protein complex 3, mu 1 subunit)
- Ldlrap1 (low density lipoprotein receptor adaptor protein 1)
- Ston2 (stonin 2)
- Ap1s3 (adaptor-related protein complex AP-1, sigma 3)
- Ap1s1 (adaptor protein complex AP-1, sigma 1)
- Ap2a2 (adaptor-related protein complex 2, alpha 2 subunit)
- Hip1r (huntingtin interacting protein 1 related)
- Ap1s2 (adaptor-related protein complex 1, sigma 2 subunit)
- Ap1m1 (adaptor-related protein complex AP-1, mu subunit 1)
- Ap4m1 (adaptor-related protein complex AP-4, mu 1)
- Snap91 (synaptosomal-associated protein 91)
- Ap2a1 (adaptor-related protein complex 2, alpha 1 subunit)
- Ap2b1 (adaptor-related protein complex 2, beta 1 subunit)
- Arrb1 (arrestin, beta 1)
- Ap3m2 (adaptor-related protein complex 3, mu 2 subunit)
- Ston1 (stonin 1)
- Ap1g1 (adaptor protein complex AP-1, gamma 1 subunit)
- Dab2 (disabled 2, mitogen-responsive phosphoprotein)
- Ap1g2 (adaptor protein complex AP-1, gamma 2 subunit)
- Epn1 (epsin 1)
- Ap2s1 (adaptor-related protein complex 2, sigma 1 subunit)
